Phenotype: Yellow-brown discoloration of the teeth
Species: Homo sapiens
Database: Human Phenotype Ontology gene annotations
Identifier: HP:0006286
Synonyms: Yellow-brown discolored teeth; Yellow-brown discoloured teeth; Yellow-brown tooth shade
Parent terms: is a Abnormality of dental color

Genes with this phenotype in their diseases (16):
- CNNM4 (cyclin and CBS domain divalent metal cation transport mediator 4): Jalili syndrome (OMIM:217080, 6/6)
- DLX3 (distal-less homeobox 3): hypomaturation-hypoplastic amelogenesis imperfecta with taurodontism (OMIM:104510, 11/11)
- DSPP (dentin sialophosphoprotein): dentinogenesis imperfecta type 2 (OMIM:125490)
- ENAM (enamelin): amelogenesis imperfecta type 1C (OMIM:204650)
- FAM20A (FAM20A golgi associated secretory pathway pseudokinase): Enamel-renal syndrome (ORPHA:1031, very frequent)
- HMBS (hydroxymethylbilane synthase): ENCEPHALOPATHY, PORPHYRIA-RELATED (OMIM:620704, 1/2)
- ITGB6 (integrin subunit beta 6): amelogenesis imperfecta type 1H (OMIM:616221)
- KLK4 (kallikrein related peptidase 4): amelogenesis imperfecta type 2A1 (OMIM:204700, 2/2)
- KRT14 (keratin 14): Naegeli-Franceschetti-Jadassohn syndrome (ORPHA:69087, occasional)
- MMP20 (matrix metallopeptidase 20): amelogenesis imperfecta hypomaturation type 2A2 (OMIM:612529, 2/2)
- PTBP1 (polypyrimidine tract binding protein 1): STAD syndrome (OMIM:621495, 1/1)
- RELT (RELT TNF receptor): amelogenesis imperfecta, type 3C (OMIM:618386)
- ROGDI (rogdi atypical leucine zipper): Amelocerebrohypohidrotic syndrome (ORPHA:1946, very frequent)
- SATB1 (SATB homeobox 1): KOHLSCHUTTER-TONZ SYNDROME-LIKE (OMIM:619229, 5/25)
- SLC13A5 (solute carrier family 13 member 5): Amelocerebrohypohidrotic syndrome (ORPHA:1946, very frequent)
- SLC24A4 (solute carrier family 24 member 4): amelogenesis imperfecta hypomaturation type 2A5 (OMIM:615887, 6/6)
